# glutamine synthetase activity

Organism: Candidozyma auris
Source: Gene Ontology annotations
Aspect: molecular function
Evidence codes: IEA electronic annotation

Catalysis of the reaction: ATP + L-glutamate + NH4+ = ADP + H+ + L-glutamine + phosphate.

Genes annotated directly (1):
- CJI97_004891: enables, IEA

Identifier: GO:0004356
Synonyms: glutamate-ammonia ligase activity
Parent terms: is a ammonia ligase activity
